Organism: Canis lupus familiaris
Source: Gene Ontology annotations
Aspect: molecular function
Evidence codes: IBA biological aspect of ancestor; IEA electronic annotation; ISS sequence or structural similarity

Genes annotated directly (7):
- ZFPM1 (zinc finger protein, FOG family member 1): enables, IEA; IBA
- ANK3 (ankyrin 3): enables, IBA
- DAXX (death domain associated protein): enables, ISS; IEA
- CTNNB1 (catenin beta 1): enables, IEA; ISS
- ZFPM2 (zinc finger protein, FOG family member 2): enables, IEA; IBA
- PSMD10 (proteasome 26S subunit, non-ATPase 10): enables, IBA
- ANKRD1 (ankyrin repeat domain 1): enables, IBA; IEA

Genes annotated directly: enables, IEA (109):
AHR ANKRD2 ARNT ATF2 ATF4 BBS1 BBS10 BBS2 BBS5 BBS7 BHLHE40 BHLHE41 CD34 CHD4 CITED2 CREBBP CRKL DACT1 DDIT3 DHX9 DMAP1 DNMT3A DUSP26 ELK1 EP300
EPAS1 ETS2 FOS GATA1 GATA2 GATA3 GATA4 GATA6 GBX2 GFI1B GSC GSK3B GTF2A1 HAND1 HAND2 HCLS1 HDAC1 HDAC2 HES6 HEY1 HEY2 HIF1A HIF1AN HIPK2 HMGB1
HNF4A ID2 ISL1 JUN KAT8 KDM1A KEAP1 LDB1 LHX3 MAD2L2 MED1 MEF2A MEF2D MIXL1 MKKS MLX MLXIPL MTA1 MTA2 MYOCD MYOD1 NCOA2 NCOR1 NFE2L2 NIF3L1
PARP1 PIAS2 POU1F1 POU4F1 PPARGC1A PRRX1 RAD23B RBBP8 REST SDR16C5 SETD1A SETD3 SIN3A SMAD4 SOX17 SP3 SPEN SPI1 SRF STAT3 TBP TBX20 TBX5 TBX6 TCF23
TCF7L2 TP53BP1 TRIB1 TRIB2 TTC8 UHRF2 WWP2 XPC ZBTB8A

Further genes annotated to more specific terms (102):
A0A8I3PQD1 A0A8I3PQF5 A0A8I3Q811 A0A8I3Q9V1 AIP AKAP8 ANKRD42 ANXA4 ARID1A BCL10 BCL3 BMAL1 BRD8 C1D CALR CCDC62 CDK5RAP3 CNOT1 COMMD6 COMMD7 COMMD8 CRX CRY1 CRY2 DCAF1
DCAF13 DDX5 DDX54 DNAAF4 DNAJA1 DTX3L ESR1 FAF1 FOXH1 FOXP3 GTF2B GTF2H1 HDAC3 HMGA1 LATS1 LEF1 LOC100683001 LOC100686569 LRIF1 MED16 MED17 MED25 MED30 MMS19 MTDH
NCOA1 NCOA3 NCOA6 NFKBIA NFKBIE NKX3-1 NOTCH2 NR0B2 NR1H4 NR4A1 NR4A2 NR4A3 NSD1 PADI2 PAGR1 PDCD11 PPARGC1B PRKCB PROX1 RARA RARB RARG RELA RNF14 RNF25
RNF6 SETD6 SLC30A9 SMARCB1 SMARCD3 SMARCE1 SRARP TACC1 TAF10 TAF11 TAF4 TAF4B TAF6 TAF7 TCF21 THRAP3 TMF1 TOB2 TP53BP2 TRIM24 TRIM68 TRIP4 VDR WBP2 WIPI1
ZBTB7A ZNF366

GO term: RNA polymerase II-specific DNA-binding transcription factor binding
Binding to a sequence-specific DNA binding RNA polymerase II transcription factor, any of the factors that interact selectively and non-covalently with a specific DNA sequence in order to modulate transcription.
Identifier: GO:0061629
Synonyms: RNA polymerase II sequence-specific DNA binding transcription factor binding; RNA polymerase II sequence-specific DNA-binding transcription factor binding
Parent terms: is a DNA-binding transcription factor binding
Child terms with annotated genes: nuclear receptor binding (81); aryl hydrocarbon receptor binding (6); Tat protein binding (2); NF-kappaB binding (27); NFAT protein binding (3); STAT family protein binding (4)
